Compound: CHEMBL1829763
Species: Homo sapiens
Database: Probes & Drugs

Targets (5):
- CYP2C19 (cytochrome P450 family 2 subfamily C member 19): biochemical pActivity 5.24
- CYP2C9 (cytochrome P450 family 2 subfamily C member 9): biochemical pActivity 5.31
- CYP3A4 (cytochrome P450 family 3 subfamily A member 4): biochemical pActivity 5.03
- HSD11B1 (hydroxysteroid 11-beta dehydrogenase 1): biochemical pActivity 9.1; cellular pActivity 8.6
- HSD3B2 (hydroxy-delta-5-steroid dehydrogenase, 3 beta- and steroid delta-isomerase 2): biochemical pActivity 5.33
